Organism: Macaca mulatta
Source: Gene Ontology annotations
Aspect: biological process
Evidence codes: IEA electronic annotation

Genes annotated directly (2):
- FIS1 (fission, mitochondrial 1): involved in, IEA
- TSPO (translocator protein): involved in, IEA

Further genes annotated to more specific terms (15):
PRKACA, ATP5IF1, TRIM63, CBFA2T3, FLCN, ACTN3, PFKFB1, FBP1, PID1, C12orf5, PARP1, PPARA, SIRT6, HDAC4, NCOR1

GO term: negative regulation of ATP metabolic process
Any process that stops, prevents or reduces the frequency, rate or extent of ATP metabolic process.
Identifier: GO:1903579
Synonyms: down regulation of ATP metabolic process; down regulation of ATP metabolism; down-regulation of ATP metabolic process; down-regulation of ATP metabolism; downregulation of ATP metabolic process; downregulation of ATP metabolism
Parent terms: is a negative regulation of purine nucleotide metabolic process; is a regulation of ATP metabolic process
Regulates: negatively regulates ATP metabolic process
Child terms with annotated genes: negative regulation of glycolytic process (12); negative regulation of ATP biosynthetic process (3)
